Set: GOBP_POSITIVE_REGULATION_OF_MONOATOMIC_ION_TRANSMEMBRANE_TRANSPORT
Species: Mus musculus
Database: MSigDB 2026.2.Mm, GO biological process
Description: positive regulation of monoatomic ion transmembrane transport
Exact source: GO:0034767

Members (184):
Reln, Aplnr, Gimap3, Trpc3, Tesc, Fgf14, Ffar1, Trdn, Lrrc26, F2r, Gper1, Kcnmb1, Cracr2a, Plcg2, Cxcr3, Atp1b1, Cacng8, Ppp3cc, Drd1, Cacng2, Agtr1a, Stk39, Ptgdr2, Prss8, Wnk3,
Ifng, P2rx7, Slc26a9, Oprk1, Kcnj2, Gpr39, Gsto1, Edn1, Alox5, Atp2a1, Wnk1, Adcyap1r1, Ppp3r1, Ank2, Atp1b3, Bdkrb1, Cxcl9, Sri, Ppp3r2, Wnk2, Xcl1, Kcnc1, Wnk4, Lrrc55, Cd4,
Nos1, Atpsckmt, Kif5b, Cemip, Fxyd7, Trpc1, Nherf1, Kcne2, Tcaf1, Abl1, Flna, Slc26a4, Npsr1, Asic2, Amigo1, Trpc6, Dpp6, Slc26a6, Kcne3, Heph, P2ry6, Ctss, Stac2, Bak1, Cacng4,
Fxyd1, Adrb2, Htr3b, Snca, Kcnh2, Kcnip2, Kcnq1, Gimap5, Fxyd2, Vmp1, Prkg1, Stim1, Kcne1, Stim2, S100a1, Cav1, Fxyd5, F2rl3, Ppp3ca, Nipsnap2, Cnksr3, P2rx1, Ptger2, F2, Clcn2,
Scn1b, Fxyd4, Kcna1, Atp7a, Kcnc2, Capn3, Chp1, Kcne5, Ednra, Thy1, P2rx5, Rgn, Stac, P2rx4, Akap5, Plp1, Ehd3, Snap25, Cacnb2, Cacna1c, Il13, Strit1, Ikbkb, Ptger4, Ano6,
Nedd4l, Grm6, Grin1, Asph, Akap7, Fhl1, Cacnb4, Fxyd6, Ank3, Kcnn4, Ppp3cb, Gjc2, Cacna2d1, Rapgef3, Bmp4, Fxyd3, Casq1, Dnm2, Arf1, Oga, Adrb1, Myo5a, Kcnk3, Coa8, Fgf13,
Cacna1d, G6pd2, Kcnj11, Clec4b1, Plcg1, Cxcl10, Lrrc38, Lcn2, Akap6, Nlgn3, Atp1b2, Ager, Bax, Htr3a, Lrrc52, Cx3cl1, Ntsr1, Cacng3, Stac3, Cacnb3, Edn3, G6pdx, Nppa, Ms4a1, Arc,
Pirt, Cd19, Lhcgr, Hcn1, Ptafr, Nherf2, Pdpk1, Stimate, Rgs7
